Organism: Homo sapiens
Source: Enrichr library Rummagene kinases
Set type: gene sets mined from supplementary tables of open-access papers
Resource: https://rummagene.com/

Genes (35):
- ABCB7 (ATP binding cassette subfamily B member 7)
- AIG1 (androgen induced 1)
- AP3M2 (adaptor related protein complex 3 subunit mu 2)
- ART3 (ADP-ribosyltransferase 3 (inactive))
- CHCHD7 (coiled-coil-helix-coiled-coil-helix domain containing 7)
- CNOT6 (CCR4-NOT transcription complex subunit 6)
- DHRS7B (dehydrogenase/reductase 7B)
- DNAI3 (dynein axonemal intermediate chain 3)
- EBI3 (Epstein-Barr virus induced 3)
- ENPP4 (ectonucleotide pyrophosphatase/phosphodiesterase 4)
- GTF3C5 (general transcription factor IIIC subunit 5)
- KCNA3 (potassium voltage-gated channel subfamily A member 3)
- KRTAP1-1 (keratin associated protein 1-1)
- KRTAP1-3 (keratin associated protein 1-3)
- KRTAP1-4 (keratin associated protein 1-4)
- KRTAP1-5 (keratin associated protein 1-5)
- MED13 (mediator complex subunit 13)
- MMAA (metabolism of cobalamin associated A)
- NAAA (N-acylethanolamine acid amidase)
- NDRG4 (NDRG family member 4)
- NFASC (neurofascin)
- PCOLCE2 (procollagen C-endopeptidase enhancer 2)
- PDCL (phosducin like)
- RPS3 (ribosomal protein S3)
- SERPINB10 (serpin family B member 10)
- SERPINI1 (serpin family I member 1)
- SH3BGR (SH3 domain binding glutamate rich protein)
- SLC35E3 (solute carrier family 35 member E3)
- SLC6A6 (solute carrier family 6 member 6)
- TASOR (transcription activation suppressor)
- TMEM205 (transmembrane protein 205)
- ZKSCAN3 (zinc finger with KRAB and SCAN domains 3)
- ZKSCAN4 (zinc finger with KRAB and SCAN domains 4)
- ZNF670 (zinc finger protein 670)
- ZSCAN18 (zinc finger and SCAN domain containing 18)

Set: PMC6964821-pbio.3000599.s013.xlsx-IR-only transcriptome-Transcriptome Changes Exclusive To IR-induced Senescent Cells INSR
Study: PMC6964821
